Organism: Canis lupus familiaris
Source: Gene Ontology annotations
Aspect: biological process
Evidence codes: IBA biological aspect of ancestor; IEA electronic annotation; ISS sequence or structural similarity

Genes annotated directly (3):
- SETD3 (SET domain containing 3, actin N3(tau)-histidine methyltransferase): involved in, IBA; IEA; ISS
- TACR1 (tachykinin receptor 1): involved in, IEA
- TACR2 (tachykinin receptor 2): involved in, IEA

Further genes annotated to more specific terms (3):
GPER1, OXT, OXTR

GO term: regulation of uterine smooth muscle contraction
Any process that modulates the frequency, rate or extent of uterine smooth muscle contraction.
Identifier: GO:0070472
Synonyms: regulation of myometrial contraction; regulation of myometrial smooth muscle contraction; regulation of myometrium contraction
Parent terms: is a regulation of smooth muscle contraction
Regulates: regulates uterine smooth muscle contraction
Child terms with annotated genes: positive regulation of uterine smooth muscle contraction (3)
